GO term: acetyl-CoA synthetase activity
Species: Candidozyma auris
Database: Gene Ontology annotations
Description: Catalysis of the reaction: acetate + ATP + CoA = acetyl-CoA + AMP + diphosphate.
Identifier: GO:0003987
Synonyms: acetate-CoA ligase activity; acetyl-coenzyme A synthetase activity
Parent terms: is a CoA-ligase activity
Aspect: molecular function
Evidence codes: IEA electronic annotation

Genes annotated directly (2):
- CJI97_003440: enables, IEA
- CJI97_004025: enables, IEA
